Relations of Homo sapiens SART3 in MSigDB transcription factor motif sets, through Pathway Commons

SART3 has its expression controlled by CREB1; E4F1; ESR1; ESRRA; ETV7; GABPA; GABPB2; MAZ; NRF1; PAX4; YY1.